Organism: Synechococcus elongatus PCC 7942
Source: iModulonDB, dataset elprecise300
Method: independent component analysis of an RNA expression compendium
Expression variance explained: 1.37%

Member genes:
- Synpcc7942_0074
- Synpcc7942_0229
- Synpcc7942_0373
- Synpcc7942_0374
- Synpcc7942_0406
- Synpcc7942_0408
- Synpcc7942_0443
- Synpcc7942_0444
- Synpcc7942_0553
- Synpcc7942_0585
- Synpcc7942_0620
- Synpcc7942_0888
- Synpcc7942_0889
- Synpcc7942_1260
- Synpcc7942_1327
- Synpcc7942_1328
- Synpcc7942_1338
- Synpcc7942_1362
- Synpcc7942_1363
- Synpcc7942_1384
- Synpcc7942_1405
- Synpcc7942_1474
- Synpcc7942_1604
- Synpcc7942_1606
- Synpcc7942_1613
- Synpcc7942_1641
- Synpcc7942_1642
- Synpcc7942_1769
- Synpcc7942_1788
- Synpcc7942_1791
- Synpcc7942_1800
- Synpcc7942_1801
- Synpcc7942_1812
- Synpcc7942_1869
- Synpcc7942_1870
- Synpcc7942_1923
- Synpcc7942_1933
- Synpcc7942_1934
- Synpcc7942_2012
- Synpcc7942_2256
- Synpcc7942_2292
- Synpcc7942_2293
- Synpcc7942_2356
- Synpcc7942_2357
- Synpcc7942_2575

iModulon: unchar_2 iModulon
Category: uncharacterized
